Organism: Homo sapiens
Source: Enrichr library DepMap CRISPR GeneDependency CellLines 2023
Set type: genes whose CRISPR knockout reduces the fitness of a cancer cell line
Resource: https://depmap.org/

Genes (348):
ACD, ACOX1, ADSS2, ALDOC, ALG8, AOC3, AQP7, ARF1, ARID2, ARL10, ARMC10, ATG9A, ATP23, ATP5MC1, ATP5MC2, ATXN7L3, BBLN, BDH2, BET1, BIRC6, BLTP1, BMF, BORCS5, BRD7, BRK1,
BTAF1, BTBD9, C1QBP, CACNB3, CACYBP, CAMLG, CAND1, CBFB, CBLL1, CCDC137, CCDC32, CCDC43, CCN5, CCNC, CCP110, CD2BP2, CDC25B, CDC42SE1, CDCA3, CDK2AP1, CDK8, CEBPB, CEP131, CEP97, CHD1,
CHKA, CIT, CIZ1, CLTCL1, CNN2, CNOT2, CNOT9, COASY, COG4, COIL, CR1L, CRYGD, CSDE1, CTAGE9, CTC1, CTNNB1, CTRB2, CWC25, CXCL1, DDN, DDX19A, DHX30, DMTF1, DNAJB12, DNAJB6,
DNAJC21, DPH1, DRAP1, DUXA, DYNC1LI1, EFR3A, EGR1, EHBP1L1, ELF2, ENO1, EPC1, EPOP, EXOC7, FAAP24, FADD, FAF2, FAM161B, FAM50A, FASN, FBXO7, FERMT1, FERMT3, FIS1, FOSL1, FOXM1,
FOXO3, GATAD2A, GCN1, GDI2, GJA3, GLMN, GLRX3, GLTP, GMNN, GOLGA8N, GOLGA8R, GOT2, GP1BB, GPAT2, GPATCH1, GPI, GPR137, H2AC8, H3-3B, HAP1, HAPLN2, HAPSTR1, HNRNPA1L2, HNRNPD, HSP90AA1,
HSPB7, ICE2, IFITM2, IKBKG, INS, INTS13, INTS14, IPO5, IRS2, ISYNA1, ITGAV, ITGB5, ITPK1, JAZF1, JMJD6, KATNB1, KCNK4, KCTD10, KDM8, KIF18B, KLF7, KLHL11, KMT2D, KMT5B, KNTC1,
KRABD5, KRAS, KRT31, KRT33A, KRT4, KRTAP10-9, KRTAP17-1, KRTAP5-3, KRTCAP2, LAMTOR4, LCE1B, LENG1, LENG8, LENG9, LGALS9B, LIN37, LIN54, LLPH, LMBR1L, LST1, MAP2K7, MAP3K11, MAP3K7, MAPRE1, MATR3,
MBTPS2, MCMBP, MEAF6, MED24, MED25, MED7, MEN1, MGAT2, MIX23, MKRN1, MNT, MOG, MPHOSPH8, MPRIP, MROH1, MRPS35, MSL1, MT1G, MYBL2, MYO1H, NAA35, NACA2, NASP, NCKAP1, NCOA4,
NCOA5, NDE1, NFKBIE, NMNAT1, NOSIP, NSMCE2, NXT1, OGA, OR10H2, OR1D5, OR1E2, OR7C2, OR8A1, OST4, OTUD5, PARD6B, PARP10, PCNX3, PDCD6, PDCL, PDE6G, PEX6, PLEKHM1, PLEKHN1, PLXNA3,
PMM2, PNKP, POLQ, POLR2M, POT1, PPP2R5E, PPP6C, PPP6R3, PRADC1, PRAMEF18, PRKCI, PRRC2A, PRRC2C, PSMG1, PTAR1, PTGES3, PTMS, PYM1, RAB10, RAB13, RAB5C, RABIF, RBM10, RBM15, RCC2,
RELA, REV3L, RFWD3, RHOXF2, RILPL2, RMI2, RPRD1B, RPRD2, RRP36, RSAD1, RSPH9, RSRC2, SDHAF2, SDHB, SEPHS2, SEPTIN2, SFTA2, SHLD2, SLC11A2, SLC16A5, SLC25A28, SLC2A6, SLC3A2, SLC7A1, SNRNP48,
SOX10, SOX9, SPAG5, SPINT1, SQLE, SRSF9, SSBP3, STAMBP, STARD7, STN1, SVBP, SYNCRIP, TADA2A, TAF13, TAF1D, TBC1D10C, TBL1XR1, TCF7L2, TEAD1, TEN1, THAP5, TIPRL, TLN1, TM6SF2, TMEM276,
TMEM54, TMSB10, TNFRSF8, TNXB, TOR2A, TOX4, TRAF2, TRIP13, TUBB4B, TYRO3, UBA5, UBA6, UBE2V1, UBE2Z, UBR5, UFL1, UFM1, UGP2, USF2, USP15, USP18, VAC14, VCL, VEZF1, VEZT,
VMA21, VOPP1, VPS16, VPS26A, VPS39, VPS4A, VPS4B, VPS52, VTI1B, WDR73, XRCC2, YIPF2, ZBTB2, ZFC3H1, ZFP36L1, ZNF217, ZNF236, ZNF273, ZNF468, ZNF593, ZNF638, ZNF674, ZNF91

Gene list: SW1463
